GO term: beta-ureidopropionase activity
Species: Homo sapiens
Database: Gene Ontology annotations
Description: Catalysis of the reaction: N-carbamoyl-beta-alanine + H2O = beta-alanine + CO2 + NH4+.
Identifier: GO:0003837
Parent terms: is a hydrolase activity, acting on carbon-nitrogen (but not peptide) bonds, in linear amides
Aspect: molecular function
Evidence codes: EXP inferred from experiment; IBA biological aspect of ancestor; IDA direct assay; IEA electronic annotation

Genes annotated directly (1):
- UPB1 (beta-ureidopropionase 1): enables, EXP PMID:10415095; EXP PMID:10542323; EXP PMID:11508704; IDA PMID:22525402; 4 more
